Disease: scimitar syndrome
Species: Danio rerio
Database: Alliance of Genome Resources disease annotations
Description: A congenital heart disease that is characterized by partial or entire anomalous curved venous drainage of the right lung to the inferior vena cava, association with variable right lung and pulmonary artery hypoplasia, dextraposition of the heart and an anomalous systemic blood supply to the ipsilateral lung.
Identifier: DOID:4297
Synonyms: anomalous pulmonary venous return; APVR; congenital venolobar syndrome; Halasz syndrome; hypogenetic lung syndrome; mirror-image lung syndrome
Parent terms: is a congenital heart disease; is a vascular disease; is a syndrome; is a lung disease; is a Vascular Malformations; is a Respiratory System Abnormalities
Evidence codes: IEA electronic annotation

Associated genes (2):
- ift88 (intraflagellar transport 88 homolog): implicated via orthology, IEA based on Ift88 (Mmu)
- pdgfra (platelet-derived growth factor receptor, alpha polypeptide): implicated via orthology, IEA based on Pdgfra (Mmu)
